Mo-molybdopterin cofactor biosynthetic process
Candidozyma auris, Gene Ontology annotations

The chemical reactions and pathways resulting in the formation of the Mo-molybdopterin cofactor, essential for the catalytic activity of some enzymes. The cofactor consists of a mononuclear molybdenum (Mo) ion coordinated by one or two molybdopterin ligands.

Identifier: GO:0006777
Synonyms: Mo-molybdopterin cofactor anabolism; Mo-molybdopterin cofactor biosynthesis; Mo-molybdopterin cofactor formation; Mo-molybdopterin cofactor synthesis; Moco biosynthesis; Moco biosynthetic process
Parent terms: is a Mo-molybdopterin cofactor metabolic process; is a molybdopterin cofactor biosynthetic process
Aspect: biological process
Evidence codes: IEA electronic annotation

Genes annotated directly (2):
- CJI97_001483: acts upstream of or within, IEA
- CJI97_005709: acts upstream of or within, IEA
